Organism: Rattus norvegicus
Source: miEAA, GO Annotations indirect mature

microRNAs (1):
- rno-miR-34a-5p

microRNA set: negative regulation of hydrogen peroxide-mediated programmed cell death (GO:1901299)
